Gene list: synaptic vesicle localization
Species: Homo sapiens
Database: Harmonizome dataset GO Biological Process Annotations 2025
Description: Any process in which a synaptic vesicle or vesicles are transported to, and/or maintained in, a specific location. (Gene Ontology, GO_0097479)
Link: http://amigo.geneontology.org/amigo/term/GO:0097479
Set type: biological process
Association: gene-biological process associations from curated gene annotations
Measurement: association by literature curation

Genes (7):
NLGN1 SYN2 SYN3 CDH2 SYNDIG1 SYN1 NRXN1
